# nuclear type mitochondrial complex I deficiency 1

Organism: Caenorhabditis elegans
Source: Alliance of Genome Resources disease annotations
Evidence codes: IEA electronic annotation

A nuclear type mitochondrial complex I deficiency that has material basis in homozygous or compound heterozygous mutation in the NDUFS4 gene on chromosome 5q11.2.

Associated genes (1):
- lpd-5 (NADH dehydrogenase): implicated via orthology, IEA based on NDUFS4 (Hsa)

Identifier: DOID:0112074
Synonyms: MC1DN1
Parent terms: is a autosomal recessive disease; is a nuclear type mitochondrial complex I deficiency
